Organism: Homo sapiens
Source: KEA3, STRING.bind library
Content: physical partners from STRING

Interacting proteins (286):
FRS2, PELP1, PLCB3, ATM, PLCZ1, IL2RG, EREG, RAD50, FGF7, EPB41L1, NGF, FGF16, NTRK3, LAT2, YWHAB, KIT, TEK, PIK3C3, SYNJ1, NTF3, HLA-E, CPSF6, IL2RB, SH2D2A, INPP5E,
INSR, CD19, TIAM1, VAV2, FGF6, SYNJ2, GAB4, NRG1, FCGR3A, PIP4K2C, FGFR1, RNASEL, PLCB4, DNAJC6, TNS1, EGF, IRS2, AKT2, BDNF, TPTE, SYK, PIP5K1B, KLRD1, FCGR2A, FLT1,
AKT1, HBEGF, PLCB1, PLCD3, AXL, PIP5K1C, FYN, GAK, INPPL1, FGFR4, KLB, PTEN, CDH1, FGF9, PIK3CB, HSP90AA1, YWHAG, INPP5B, EGFR, GNA14, IL5RA, LAMB1, NFKBIA, KRAS, YWHAH,
ZMYM2, YES1, LYN, WDR38, GNA15, SOS1, GNA11, HRAS, PIK3R3, PIK3R6, PIP4K2B, CEP43, FLT4, PIK3C2A, RELA, PLCG2, RAC2, NTRK2, IL5, WRN, AKT1S1, ANGPT1, GNG2, GAB2, SUPT3H,
JAK3, ATG14, PIP5KL1, LCP2, NRTN, JAK2, CD86, FGFR1OP2, FGFR3, ETF1, NFKB1, RAC1, PLCD1, YWHAQ, IL1B, FANCM, OCRL, FGF10, PLCL1, VAC14, FGF2, CD28, CBLB, PIK3C2B, TPTE2,
LAMA1, FGF19, BTC, RET, GFRA4, CBL, RHOB, CD40, CD80, SUPT20H, LAMC2, RHOC, PIK3C2G, PLCE1, PIK3R2, PLCB2, SLF1, FGF3, PDGFRB, PDGFB, RELN, PIP5K1A, KLRC2, TYROBP, INPP5D,
FGF4, MEAF6, IRS1, RIPK4, CSF2, PIK3R1, HCK, INSRR, TNS2, NTRK1, TRAF6, A1BG-AS1, ESR1, IL2, CSF2RA, LONRF2, ITSN2, PLCL2, FGFR2, GFRA2, GRAP2, A1BG, TAF10, TRIM24, FCGR1A,
IL1R1, PIK3R5, AKT3, VLDLR, GDNF, FGF18, BCR, PIK3CG, GRAP, NRG3, MLST8, FGF1, FGF22, RAD1, VAV1, BAG4, PIP4P1, PIK3R4, NPHS1, ITGA6, ITSN1, ATG13, LRRFIP1, IRGM, ARHGAP22,
GSN, NRG4, NRAS, IGHV3-11, DMAP1, ARTN, PIK3AP1, IL3, TAF12, PTPN11, SHC1, TREM2, IL1RAP, VAV3, ERLIN2, PLCG1, EPHA2, RAC3, PDGFRA, GNAQ, KIRREL1, PSPN, GNB1, AR, CUX1,
CD40LG, LCK, EFNA1, GRB2, YWHAZ, JAK1, CSF2RB, IL3RA, PIK3CD, RPTOR, IGLL5, PLCH1, TADA3, CD3G, MAPKAP1, GRAPL, MYO18A, KDR, IGF1R, CDC37, FGF23, PIP4K2A, PLCD4, MET, RHOG,
PLCH2, HGF, PIP4P2, TELO2, DAB1, NTF4, ITGB4, ERBB3, XRCC6, TTI1, B2M, MRGBP, TRAT1, BECN1, TNS3, CDC42, CD2AP, YWHAE, APPL1, IL2RA, FGF20, GAB1, GFRA3, PDPK1, RICTOR,
NRBF2, ERBB2, BARD1, IGBP1, AGAP2, SRC, RHOA, GFRA1, ESR2, NRG2, LAT

Kinase: PIK3CA (phosphatidylinositol-4,5-bisphosphate 3-kinase catalytic subunit alpha)
